Organism: Homo sapiens
Source: Enrichr library ProteomicsDB 2020
Set type: proteins with high abundance in a cell line or tissue by mass spectrometry
Resource: https://www.proteomicsdb.org/

Genes (251):
ABHD6, ADAM15, ADAT1, ADK, ADO, AHDC1, ALB, ALDH1A2, ALKBH3, ALKBH7, ANTXR2, ANXA11, ANXA2, ANXA7, AP5S1, APEX1, ARHGAP29, ARHGAP39, ASB9, ATP6AP2, BARD1, BCOR, BROX, BZW2, C11orf68,
CASZ1, CBFA2T2, CBR3, CCDC127, CCDC88C, CD320, CD55, CD59, CDA, CDC37, CDCP1, CDK1, CDK4, CDK5, CDKN2C, CERS2, CFL2, CLDN4, CLGN, CMBL, CMTM7, COMTD1, CSPP1, CTHRC1, CYRIB,
DCUN1D4, DLG5, DNAJC9, DOCK4, DTD2, DTWD1, DYNC2H1, EDIL3, EEF1G, EEF2, EIF2S3, EMC9, EML1, ENO1, EPC1, EPHB4, ERGIC2, EVI5, FAAP100, FABP5, FAR1, FBXO11, FBXO21, FBXO45, FCER1G,
FSCN1, FTH1, GALNT5, GAPDH, GEMIN7, GET3, GLUL, GNPDA1, GOLGA1, GTF2H4, GTF2IRD1, GTPBP8, HAPLN1, HERC2, HPCAL1, HRAS, HSD17B2, HSPBP1, IPO7, ISCA1, ITGB8, KDELR2, KIF1B, KNTC1, KPNB1,
KRT75, LAMA5, LATS1, LDHA, LDLR, LIN7A, LMTK2, LPIN1, LRP10, LRRC20, LYST, MACROD1, MAL2, MANBAL, MANSC1, MB21D2, MBLAC2, MCTP2, MED11, METTL1, METTL2A, MGST1, MMACHC, MPV17L2, MRI1,
NAA16, NDEL1, NDFIP1, NGEF, NME2, NOL3, NPC1, NPEPPS, NR2C2AP, NR2F2, NRP1, NT5DC3, NTMT1, NUDT12, NUDT14, PAICS, PDGFRB, PDYN, PEX13, PFN2, PGK1, PGLS, PGM5, PHF12, PHF21A,
PHLDA2, PKP1, PLIN3, PLP2, PLXNA2, PNMA1, POFUT4, POLE3, POLI, POLR3A, POP5, PPA1, PPIF, PPP1R14B, PRDX1, PRDX2, PRDX6, PRKACG, PRKAR1A, PRMT3, PRMT5, PSMA2, PSMB4, PSMB5, PSMB6,
PYGL, QTRT1, RAB39A, RAC3, RAN, REEP3, REST, RFXANK, RGL2, RICTOR, RIN1, RIN2, RNF149, RPP21, RRAGA, SAR1A, SBF2, SCCPDH, SCIN, SDC1, SDCBP, SEC24C, SENP6, SET, SFN,
SIK2, SLC25A16, SLC25A21, SLC25A22, SLC25A29, SLC25A32, SLC35F2, SLC39A1, SLCO4A1, SNAPC4, SNX14, SPAG9, SPIRE1, SREBF2, SRM, SSBP1, ST3GAL1, STARD13, STX8, STYX, SURF2, TAB3, TADA1, TBX3, THADA,
TM4SF1, TMEM123, TMEM59, TNPO2, TNRC18, TNRC6C, TOMM34, TPCN1, TPRG1L, TRERF1, TRIP13, TSPAN3, TTC21B, TTC4, TXNRD1, TYSND1, UCHL1, VCL, VDAC2, ZBTB2, ZBTB25, ZER1, ZFAND5, ZNF503, ZNF579,
ZYX

Gene list: Prostate PC-3 BTO:0001061 P003813
